Organism: Homo sapiens
Source: Harmonizome dataset CTD Gene-Disease Associations
Set type: disease
Association: gene-disease associations by manual literature curation
Measurement: association by literature curation

Genes (475):
KCNE2 PLAU KCNJ8 EPO SCN10A INS KCNH2 FOS REN TNF MAPK1 CASP3 MAPK3 EDN1 SLC22A2 ABCB1 IL6 CYP3A4 ADRB1 NPPA SLC22A1 PRL BCL2 ADRB2 NOS2
BAX SLC22A3 IL1B CALCA AGT BDNF CAT CYP2D6 JUN POMC CXCL8 EGR1 TGFB1 FAS NOS3 CCL2 CYP1A2 GFAP RELA EGFR MMP2 CRH PTGS2 NPY VEGFA
SOD2 DRD2 TH HCN4 CREB1 NR3C1 AKT1 CASP9 ATP2A2 IGF1 MMP9 GSTP1 TP53 SCN5A MAP2K1 CYP2C9 IL4 CFTR IL1A BCL2L1 VCAM1 MYH7 DRD1 MAPK8 NUPR1
MAPK14 NFKB1 PENK NGF ADRB3 SLC8A1 ADRA2A ADRA1A MYC CDKN1A NPPB ASNS CYP1A1 OXT SLC2A3 GJA1 CLU IFNG NOS1 MAOA CCND1 ADRA1B ABCB11 ATP1A1 RYR2
ADRA1D PRKCE DEPP1 SLC2A1 ASAH1 KCNE1 GNAS TGFB2 HMOX1 S100A9 STAT3 SOD1 TAC1 IL10 GPX1 CASP8 NR1I2 CKB PTK2 NFKBIA RAC1 HPCA HRH1 CYP2E1 SQSTM1
ABCC3 FKBP1B PARP1 MAP2K2 SPP1 PRKCD WIPI1 FASLG CASP7 FN1 TAGLN SLC22A4 INHBE AVP HOMER1 CAMK2A CNR1 NR0B2 PRKCA MPO CALR MYH6 KCNQ1 DDIT3 GSK3B
S100A8 JUNB LEP CYCS SLC29A1 CTSD APP TIMP1 XDH HIF1A FABP1 LSS GAL RRM2 CCND3 ARRB2 ARC MBP EDN2 LMCD1 ALDH1A1 NR4A1 ODC1 DUSP1 TRPV1
CTSL KCNA5 HSPA5 MTOR ABCC1 CDK4 COL1A1 ABCC2 TNFRSF1A LHB EDNRA ACTA2 CTNNB1 PTGS1 MAPK9 CCN2 EGF CCL3 BNIP3 HSPB6 SULT1A1 CHRNA4 PLAT PRKCB PKM
ALB HTR1A APOE HPN FNDC4 RPS6KB1 SCD DLAT SLC9A1 PPARG KLK1 NES PER1 ICAM1 GH1 TXN ADA PPARGC1A PHYH RAMP1 STAR GRM1 ABCG2 COL3A1 NFATC4
FMO1 EDNRB MAP2 COMT TNFSF10 PLCB1 PPARA FOSB CAMK2D SERPINA3 CHRNA7 GUCY1B1 FOXO3 CYP2C8 SQLE GRIA2 PPP1R1B IGFBP5 HSPA8 HMGCS1 GSTO1 ACHE KCND2 UCHL1 PPP2CA
GAP43 G6PD CYP2C19 NUCLEOLIN CDK2 DPYSL3 ACE TIMP2 THY1 TPI1 VIM MAOB ACACB SLC22A5 ENO3 COL1A2 TFRC RHOA THBS1 GHR CYP1B1 ALDH2 CYBA NEFL CP
CYBB SULT1A3 EIF1AX F2 ALDOA CFLAR PPP3CA CDK1 CCL5 CITED2 LBP ATP5F1A ANXA1 MSMO1 LPL HLA-F HSPB1 GATA4 COL18A1 RAMP2 NBN RGS4 OPRM1 UBC GRIN2B
CYP2B6 EIF4EBP1 ELK1 MYL9 SOCS3 GCLC CXCL2 SERPINE1 BID NCF1 OXTR F3 CXCR4 MKI67 NTF3 BDKRB2 CHRNB2 E2F1 GSR GRK2 MMP1 ADORA1 CTSB LOX LEPR
IL2 CPT1A GDPD3 LDHB CAV1 CDKN1B IL12B STAT1 CYP2J2 MAPK7 PKLR S100B FGF2 PLP1 SMOC2 PDYN CD38 PLA2G4A RGS2 FOSL1 JAK1 HSPA4 CASP6 ATP6V1B2 CEBPB
FABP3 ATP1B1 STMN1 MYL2 RND1 CASP1 BBC3 TNNI3 RELN RB1 AK4 TGFB3 KCNJ11 PPM1B ACACA DUSP6 KCNMA1 S100A4 GSTM1 ADCY5 GRINA NTRK2 FASN PDE4B CHRNA3
CYP3A5 CREM KLF4 GAD1 ADORA2A BBOX1 DNMT1 FOXO1 HSPD1 KDR PCNA VCAN RAPGEF4 GRM3 OPRL1 CRK SYK SLC6A2 CKM POU5F1 NRP1 FANCI ACTA1 CLDN4 THRA
EIF2AK3 FOLR1 CDH2 BIRC5 CCNA2 CRP NPY1R SELL INHBA PRLR SGK1 NR1I3 KLK8 ERRFI1 HIGD1A EZH1 KCNJ2 MMP13 NPTXR PAMR1 TK1 TXNRD1 FKBP5 CACNA1C SRGN
KLHL7 PTPRA IL12A GPAT3 PALLD FBXO32 GABRB2 DES GAPDH IL18 LCN2 H2AX FDFT1 S100A10 GSTM3 SP1 MAPT TP53INP1 HPSE FANCD2 SEPTIN4 TLR4 ACTB GOT2 PRKACA
PDLIM7 TJP1 RXRG UCP1 GADD45G C3 PRNP MIF SPARC CAPN2 AKT2 TAT EIF4E TF IGFBP4 TMPO PLCG1 JUND IGF1R CDH11 ALPP RPS6 FOSL2 HRAS MCL1

Gene list: Ventricular Fibrillation
Uncontrolled contractions of muscles fibers in the left ventricle not producing contraction of the left ventricle. Ventricular fibrillation usually begins with a ventricular premature contraction and a short run of rapid ventricular tachycardia degenerating into uncoordinating ventricular fibrillations. (Human Phenotype Ontology, HP_0001663)
Link: http://ctdbase.org/detail.go?type=disease&acc=MESH:D014693
